hsa-miR-4319
Homo sapiens, ENCORI (starBase), predicted sites supported by Argonaute CLIP-seq

Targets (767):
ABCC5, ABHD3, ABHD6, ABL2, ABLIM3, AC004223.3, AC004832.3, ACADSB, ACER2, ACHE, ACTMAP, ADAM19, ADAR, ADD2, AGO2, AGPAT4, AGTRAP, AIFM1, AIMP2, AK4, AKAP11, AKAP13, AKAP6, AKT1S1, AL031708.1,
AL109827.1, ALDH1A3, ALG12, ALPK3, AMBRA1, AMDHD2, AMER2, AMMECR1L, ANKRD33B, ANKRD50, ANKS1A, ANPEP, ANTXR2, AP002748.5, AP002990.1, AP2B1, APAF1, APBB2, APC, ARCN1, AREL1, ARF3, ARFGEF3, ARHGEF2, ARHGEF9,
ARID3A, ARID3B, ARK2N, ARL10, ASPH, ATG4D, ATL2, ATP10D, ATP13A3, ATP1A2, ATP5MC2, ATP6V0B, ATXN1, ATXN1L, B3GLCT, B4GALT1, B4GALT6, BAALC, BACH1, BAG4, BAK1, BAP1, BAZ2A, BBC3, BBS1,
BCAT1, BCL2L12, BCL9L, BIN3, BLZF1, BMF, BMPR2, BNIP2, BPNT2, BRCA1, BRD10, BRD4, BRI3BP, BRPF1, BRPF3, BRWD1, BTG2, BTN3A1, BTRC, C5orf24, CACFD1, CACNA1E, CACNA2D1, CACNB1, CACNB2,
CALM2, CAMSAP3, CARM1, CASTOR2, CBFB, CCDC134, CCDC71L, CCDC85C, CCNF, CCNJL, CD34, CDC14B, CDC23, CDC37L1, CDC42BPG, CDC42SE1, CDH11, CDH13, CDH5, CDK17, CDK19, CDR2L, CDS2, CELSR2, CEMIP,
CEMIP2, CEP68, CGN, CHAMP1, CHD7, CHD9, CHMP7, CHORDC1, CLDN12, CLOCK, CMTM6, CNNM1, CNOT6L, COPS7B, COPZ1, COQ9, CORO1C, CPEB3, CPSF6, CRAMP1, CRB2, CRCP, CREB1, CSDE1, CSNK2A1,
CTDSP1, CTDSP2, CUX1, CYB561D1, CYB5D1, CYP26B1, CYTH1, CYTH2, DAAM1, DAAM2, DAG1, DAZAP2, DCTN1, DCTN5, DDIAS, DDX42, DDX5, DDX54, DENND6A, DEPP1, DGAT1, DHX33, DICER1, DIRAS1, DNAJA4,
DNAJB5, DNMT1, DPH2, DPM2, DPP9, DRAM2, DST, DUS1L, DUSP28, DUSP3, DUSP6, DUSP7, DVL2, DVL3, DYNLT3, DYRK2, E2F2, E2F3, ECE1, EDEM1, EEF1G, EFCAB14, EHD1, EIF1AD, EIF4EBP1,
EIF5, ELL, ELOVL6, ENDOD1, ENPP1, EPHA4, EPHA7, EPOR, ERBIN, ERCC6, ERO1B, ESRRA, ESYT1, ETS1, ETV3, EXOC7, FAAP100, FAM107B, FAM168A, FAM222B, FAM234B, FAM78A, FANCC, FAT4, FBXO28,
FBXO42, FBXO45, FEM1A, FGFR1, FGFR3, FLOT2, FMC1-LUC7L2, FMR1, FNDC3B, FOXD2, FOXK1, FOXQ1, FOXRED2, FRAT2, FRMD5, FUT4, FZD4, G3BP1, GALNT16, GALNT7, GCLM, GEMIN2, GGA2, GINS3, GJA1,
GJC1, GK5, GLS, GLYR1, GOPC, GPC1, GPR107, GPR157, GRB10, GRHL1, GRSF1, GSK3B, GTF3C3, GTPBP2, GUCD1, GYG2, H4C13, HAX1, HDDC3, HIC2, HIF1AN, HIPK2, HIPK3, HK2, HMGA2,
HMGB3, HMGCR, HNRNPH2, HOMER1, HOMEZ, HOXD1, HS6ST1, HTATIP2, HYCC2, IBA57, IER2, IER3IP1, IL6R, IL6ST, INO80D, IP6K1, IPMK, IQSEC2, IRAK1, IRF4, IST1, ITGA1, ITGA8, ITGB3, JADE3,
JARID2, JMJD1C, KATNAL1, KBTBD11, KCNC2, KCNIP4, KCNS3, KCTD15, KHNYN, KIAA0319L, KIF1B, KIRREL1, KLC2, KLF16, KLHL24, KLHL7, KMT2C, KMT2D, KMT5C, KPNA4, KPNA6, LACC1, LAMA4, LAS1L, LCLAT1,
LCOR, LCORL, LDB1, LEMD2, LEPROT, LETM1, LFNG, LIFR, LIG4, LIMD2, LIMK1, LIPA, LMLN, LNPEP, LONRF2, LPP, LRRC58, LRRC8A, LRRC8B, LSM4, LUC7L2, LUC7L3, MAN1B1, MAP2K7, MAP3K1,
MAP3K11, MAP3K2, MAP6, MAPK7, MAPRE2, MAVS, MCL1, MED14, MED15, MEF2D, MEGF9, METAP2, METTL21A, MFHAS1, MFN1, MGA, MGAT4A, MGAT5, MID1, MIDEAS, MINK1, MKNK2, MLEC, MLF2, MLX,
MMP15, MOBP, MON1B, MPZL1, MRPL30, MSI1, MSRB3, MTAP, MTCL2, MTF1, MTFP1, MTMR3, MTUS1, MXD4, MYLK, MYO18A, MYO1E, MYO9A, NAA15, NAA25, NAA40, NBEAL2, NBR1, NCAM2, NCKAP5L,
NDRG3, NDUFA2, NDUFS3, NECAB3, NEMP1, NEO1, NFS1, NHSL3, NIBAN2, NIN, NIPA1, NKAPD1, NKIRAS2, NOL4L, NR1D2, NR5A2, NR6A1, NRBF2, NT5E, NTRK2, NTRK3, NUDC, NUP155, NUP210, NUP50,
NXF1, OAZ2, OGFR, OPCML, OSBPL9, OTUB1, OTUD7B, PABPC1, PABPC3, PACS1, PAFAH1B1, PAK2, PAN2, PANK2, PANX1, PAPOLA, PAQR4, PARM1, PARP14, PBX1, PCBD2, PCSK7, PCTP, PDE7A, PDIA3,
PDK3, PEAK1, PEBP1, PELI2, PGGHG, PGP, PGRMC2, PHACTR3, PHC2, PI4K2B, PIP4K2B, PKP4, PLCB3, PLCG1, PLXNA1, PMM2, PODXL, POU2F1, PPARA, PPIF, PPM1A, PPM1L, PPP1R12B, PPP1R37, PPP1R9B,
PPP2CA, PPP2R5C, PPP4R3A, PPP6R3, PPT1, PPTC7, PRDM1, PRELID2, PRICKLE1, PRKAA2, PRKAR2A, PRMT2IP, PRRC1, PRTG, PSMD13, PSMD7, PTAR1, PTBP3, PTCH1, PTGFRN, PTPN1, PTPN14, PTPN18, PTPRB, PTPRF,
PTPRG, PTPRJ, QKI, QPRT, RAB25, RAB3D, RAB6B, RAB8B, RACGAP1, RAD54L2, RAF1, RALGPS2, RAP1A, RAPGEF5, RAPGEFL1, RASAL2, RASSF3, RBAK, RBM20, RBM38, RBM7, RC3H2, RELL1, REST, RETREG2,
RETREG3, RETSAT, RFC5, RFFL, RGS7BP, RHOT2, RIPOR2, RIT1, RMND5A, RNF128, RNF44, RORA, RPL28, RPL36A-HNRNPH2, RREB1, RRP8, RSPRY1, RTN2, RUFY3, RUSC2, SAMD10, SARM1, SATB2, SBK1, SBNO1,
SCARB1, SCARB2, SCD, SCLY, SCML2, SEC22A, SEL1L, SELENON, SEMA4B, SEMA4C, SEMA4D, SEPTIN11, SERTAD3, SET, SETD6, SETD7, SGPL1, SH3BP4, SH3BP5L, SHTN1, SIM1, SIRAL2, SLC16A6, SLC16A7, SLC17A7,
SLC19A1, SLC1A2, SLC23A2, SLC26A6, SLC27A4, SLC29A4, SLC2A10, SLC2A14, SLC35A4, SLC35G1, SLC38A9, SLC39A9, SLC45A3, SLC4A7, SLC67A2, SLC68A1, SLC6A14, SLC6A17, SLC6A6, SLC71A2, SLC7A1, SLC7A2, SLC7A6, SLFN5, SMAD2,
SMARCD2, SMG1, SMG5, SMURF1, SNAP29, SNRPB, SNTB2, SNX1, SNX18, SNX27, SNX33, SOD2, SORD, SORT1, SP1, SP3, SPATA33, SPRTN, SREBF2, SRF, SRSF3, SRSF6, SS18, ST8SIA3, STARD13,
STAT3, STC2, STK35, STOX2, STRN, STX6, SUSD6, SVIP, SWSAP1, SYN2, SYVN1, SZRD1, TAB3, TADA2B, TAF5L, TAOK1, TARS2, TBC1D16, TBC1D20, TDG, TENT5A, TENT5C, TET2, TGOLN2, THBS1,
THEMIS2, THOC5, THRA, TIA1, TJAP1, TLCD5, TMBIM6, TMCC2, TMED9, TMEM101, TMEM123, TMEM135, TMEM167A, TMEM168, TMEM170A, TMEM177, TMEM181, TMEM237, TMEM250, TMEM50A, TMEM63A, TMEM87B, TMF1, TMTC2, TNFAIP3,
TNFRSF10B, TNFRSF1B, TNRC6A, TOR2A, TP53BP1, TP53INP1, TPPP, TRAF6, TRAPPC14, TRAPPC6B, TRIAP1, TRIM71, TRPS1, TSC22D3, TSEN54, TSPAN12, TSPAN14, TTBK2, TUB, TUBG1, TWSG1, TXNRD1, UBE2D3, UBE2F-SCLY, UBE2K,
UBE2L3, UBE2R2, UBE2W, UBN1, UBR7, UBTD1, UCK1, UGGT1, UGP2, ULBP1, UNKL, USP12, USP7, UVRAG, VEGFA, VEZF1, VPS37C, VPS4B, VPS50, VTCN1, WARS1, WDR1, WDR26, WIZ, XPO1,
YES1, YIPF6, YOD1, YWHAG, ZBED4, ZBTB34, ZBTB38, ZBTB4, ZBTB7A, ZC3H12C, ZC3H4, ZC3H7B, ZCCHC8, ZDBF2, ZDHHC7, ZFYVE1, ZKSCAN5, ZMYM2, ZMYM3, ZNF12, ZNF254, ZNF281, ZNF304, ZNF343, ZNF362,
ZNF385A, ZNF395, ZNF460, ZNF512B, ZNF518A, ZNF543, ZNF624, ZNF652, ZNF655, ZNF707, ZNF76, ZNF827, ZNRF3, ZSCAN29, ZSWIM3, ZSWIM4, ZSWIM6
